# MP_INCREASED_CIRCULATING_ASPARTATE_TRANSAMINASE_LEVEL

Organism: Mus musculus
Source: MSigDB 2026.2.Mm, Mammalian Phenotype Ontology

greater than normal concentration in the blood of this enzyme, which catalyzes the reversible transfer of an amine group from l-glutamic acid to oxaloacetic acid, forming alpha-ketoglutaric acid and l-aspartic acid; aids in diagnosis of viral hepatitis and myocardial infarction

Members (333):
4933428G20Rik, Aak1, Aass, Abca16, Abca6, Abcb11, Abcb4, Abcc2, Abcg5, Abcg8, Acbd3, Acsm3, Adora2a, Agl, Aifm3, Ajap1, Aktip, Amt, Ank1, Antkmt, Ap4e1, Ap4m1, Apbb2, Aqp12, Arb2a,
Arhgap29, Arhgef6, Armc2, Asah1, Atf4, Atp13a3, Atp5mk, Atp7b, Atp8b1, Atxn3, Awat2, Bach2, Barx2, Bbs4, Bbs5, Bcr, Bltp3b, Bmal1, Bmp6, Bpifb1, Bpnt1, Bscl2, C1qc, C1qtnf3, C3,
Cabcoco1, Cabin1, Cckar, Cd300ld, Cd300ld2, Cd33, Cdc42, Cdc42ep3, Cebpa, Ces1d, Ces2a, Chd2, Chfr, Chrnb2, Chst2, Cisd2, Clcn1, Clec4g, Clpp, Cog6, Cox14, Cox15, Cpd, Cpe, Csnk1g2,
Ctdspl, Cth, Ctsa, Ctsd, Cwc22, Cyb561, Cyp19a1, Cyp1a1, Cyp27b1, Cyp2c70, Cyp4b1, Daam2, Dclk1, Ddit3, Dgat2l6, Dguok, Dhx9, Dmd, Dnai3, Dnajb14, Dnase1l2, Dner, Dnm1l, Dse, Dusp11,
Dym, E2f6, Eea1, Eif4g1, Elp6, Epb41, Epb41l1, Epg5, Eps8l2, Esrra, Fah, Fam163a, Fam199x, Fam3a, Fars2, Fcrl2, Ffar2, Fhip2b, Fuom, G2e3, Gatm, Gba1, Ghrhr, Glmp, Glrb,
Gm1043, Gm26330, Gm5127, Golga3, Gpat3, Gpr22, Gramd1c, Grtp1, Gsta4, H1f10, H1f8, Hcfc2, Hddc3, Heph, Hexb, Hivep1, Hnf1a, Hnrnpd, Hook3, Hpcal1, Hs3st3a1, Il20ra, Il22, Il2ra, Il6ra,
Inhbb, Iqgap2, Irf6, Irgm1, Itch, Itgal, Jag1, Kbtbd2, Kbtbd8, Kcnab3, Kcng4, Kif12, Klf7, Kpna1, Kremen1, Lama1, Lepr, Lif, Lmna, Lrig3, Lrp6, Lrrk1, Lum, Ly86, Lyar,
Lyn, Lyz3, Man2a1, Marchf6, Mbip, Mc4r, Mcidas, Mei4, Mfsd1, Mfsd8, Mipol1, Mir149, Mkrn2, Mlh1, Mmaa, Mmd, Morc3, Mpv17, Mstn, Mtf1, Mynn, Nav2, Ncapd3, Nck1, Nhlh2,
Noc4l, Nr0b2, Nr1h3, Nr1h4, Nrxn1, Ociad2, Oma1, Orm2, Otog, Otop1, P2ry14, Paox, Papola, Patj, Pcdh9, Pcdhgc3, Pdia4, Pdzd8, Pepd, Phip, Phkb, Pi4k2a, Pip4k2c, Pitpna, Pkig,
Plag1, Plekhm1, Polr1d, Pon3, Pparg, Ppp1r9b, Prf1, Prkaa2, Prkcz, Prkd3, Prl7b1, Prom2, Pygl, Pygm, Rab23, Rab27a, Rab33b, Rab39b, Ralgps1, Rdx, Rec8, Retreg3, Rhbdd3, Rhbdl1, Riok2,
Rit1, Rnf10, Rnf168, Rnf208, Rwdd2a, Rxfp2, S100a14, Sart1, Satb1, Sec31a, Septin14, Setd4, Setd6, Sfr1, Sgta, Sh3bp2, Sh3gl2, Sidt2, Slbp, Slc29a3, Slc30a8, Slc46a1, Slc5a10, Slco3a1, Slitrk1,
Smarca2, Sod2, Spmip9, Spop, Spred1, Sqstm1, Srp9, Srxn1, Stim1, Stk3, Stoml2, Stx11, Susd6, Taf6, Tanc1, Tbc1d22a, Tcf20, Tex261, Tigd3, Tm6sf2, Tmem108, Tmem11, Tmem237, Tnfrsf1a, Tnip1,
Tnks, Tomm6, Top2a, Trex1, Trmo, Trp53bp2, Trub1, Tslp, Tulp3, Tysnd1, Uaca, Ubqln4, Unc93b1, Urm1, Usp54, Vcf1, Vgf, Vps13c, Vrk1, Vsig4, Wdr27, Wdr45, Xk, Yod1, Zbtb20,
Zbtb43, Zdhhc13, Zfp280d, Zgrf1, Zhx3, Zmat5, Zmpste24, Zzef1

Exact source: MP:0005343
